Organism: Mus musculus
Source: miEAA, miRPathDB GO Biological process mature

microRNAs (12):
- mmu-miR-511-5p
- mmu-miR-449b
- mmu-miR-34c-5p
- mmu-miR-532-5p
- mmu-miR-135b-5p
- mmu-miR-23b-3p
- mmu-miR-582-5p
- mmu-miR-449a-5p
- mmu-miR-23a-3p
- mmu-miR-34a-5p
- mmu-miR-449c-5p
- mmu-miR-135a-5p

microRNA set: development of secondary female sexual characteristics
